microRNA set: Ang
Species: Mus musculus
Database: miEAA, miRTarBase mature

microRNAs (2):
mmu-miR-669g, mmu-miR-33-5p
